Gene set: male germ cell proliferation (GO:0002176)
Species: Danio rerio
Database: FishEnrichr library GO Biological Process GeneRIF Predicted zscore
Set type: genes predicted for the term from their co-expression with genes already linked to it

Genes (66):
- ift38 (intraflagellar transport 38)
- kif17 (kinesin family member 17)
- gsc (goosecoid)
- nphs1 (NPHS1 adhesion molecule, nephrin)
- ift54 (intraflagellar transport 54)
- prok2 (prokineticin 2)
- cfap53 (cilia and flagella associated protein 53)
- nptx2a (neuronal pentraxin 2a)
- cfap298 (cilia and flagella associated protein 298)
- ttll3 (tubulin tyrosine ligase-like family, member 3)
- cpap (centrosome assembly and centriole elongation protein)
- elocb (elongin C paralog b)
- cdkl1 (cyclin dependent kinase like 1 (CDC2 related kinase))
- foxj1a (forkhead box J1a)
- cetn4 (centrin 4)
- dnaaf4 (dynein axonemal assembly factor 4)
- dpy30 (dpy-30 histone methyltransferase complex regulatory subunit)
- cenpw (centromere protein W)
- cftr (CF transmembrane conductance regulator)
- piwil2 (piwi-like RNA-mediated gene silencing 2)
- bbip1 (BBSome interacting protein 1)
- nusap1 (nucleolar and spindle associated protein 1)
- racgap1 (Rac GTPase activating protein 1)
- cc2d2a (coiled-coil and C2 domain containing 2A)
- mustn1a (musculoskeletal, embryonic nuclear protein 1a)
- aspm (assembly factor for spindle microtubules)
- sycp1 (synaptonemal complex protein 1)
- dnaaf11 (dynein axonemal assembly factor 11)
- slc2a10 (solute carrier family 2 member 10)
- ruvbl1 (RuvB-like AAA ATPase 1)
- esco2 (establishment of sister chromatid cohesion N-acetyltransferase 2)
- ift56 (intraflagellar transport 56)
- mespaa (mesoderm posterior aa)
- daw1 (dynein assembly factor with WD repeats 1)
- tmem67 (transmembrane protein 67)
- ppp3ca (protein phosphatase 3, catalytic subunit, alpha isozyme)
- irag2 (inositol 1,4,5-triphosphate receptor associated 2)
- cnpy1 (canopy FGF signaling regulator 1)
- fdx1b (ferredoxin 1b)
- aldh1a2 (aldehyde dehydrogenase 1 family, member A2)
- cyp11a1.2 (cytochrome P450 family 11 subfamily A member 1, tandem duplicate 2)
- ahi1 (Abelson helper integration site 1)
- ift88 (intraflagellar transport 88 homolog)
- stk36 (serine/threonine kinase 36 (fused homolog, Drosophila))
- col10a1a (collagen, type X, alpha 1a)
- dmrt1 (doublesex and mab-3 related transcription factor 1)
- gar1 (GAR1 ribonucleoprotein)
- casp2 (caspase 2, apoptosis-related cysteine peptidase)
- elavl2 (ELAV like RNA binding protein 2)
- dzip1l (DAZ interacting zinc finger protein 1 like)
- cep72 (centrosomal protein 72)
- arl6 (ARF like GTPase 6)
- wee1 (WEE1 G2 checkpoint kinase)
- prp
- gsdf (gonadal somatic cell derived factor)
- get1 (guided entry of tail-anchored proteins factor 1)
- rad51 (RAD51 recombinase)
- map9 (microtubule-associated protein 9)
- odad3 (outer dynein arm docking complex subunit 3)
- ruvbl2 (RuvB-like AAA ATPase 2)
- ddx4 (DEAD-box helicase 4)
- cdk2 (cyclin dependent kinase 2)
- pgr (progesterone receptor)
- asz1 (ankyrin repeat, SAM and basic leucine zipper domain containing 1)
- amh (anti-Mullerian hormone)
- drc4 (dynein regulatory complex subunit 4)
